NCF1 (Homo sapiens): relations recorded in curated interaction databases

NCF1 interacts with ABI1 (BIND/IntAct/HPRD) [PMID 12681507]; ABL1 (BIND) [PMID 12681507]; ACTA2 (BioGRID) [PMID 15618548]; ACTB (IntAct/BioGRID/HPRD) [PMID 11027608, 16375898]; ACTG1 (HPRD) [PMID 15759055]; ADAM10 (IntAct) [PMID 25036101]; ADAM15 (IntAct) [PMID 25825872]; ADAM19 (IntAct) [PMID 25825872]; ADAM8 (IntAct) [PMID 25825872]; ADAM9 (IntAct) [PMID 25825872]; AKT1 (BIND/HPRD) [PMID 12734380]; ARCN1 (IntAct/BioGRID) [PMID 30833792]; ART3 (BioGRID) [PMID 33961781]; CAV1 (IntAct) [PMID 21659644]; CBR1 (BioGRID) [PMID 33961781]; CHAT (IntAct) [PMID 32814053]; COPA (IntAct/BioGRID) [PMID 30833792]; COPB1 (IntAct/BioGRID) [PMID 30833792]; CSNK2A1 (HPRD) [PMID 11535139]; CSNK2A2 (HPRD) [PMID 11535139]; CSNK2B (BioGRID/HPRD) [PMID 11485312]; CTTN (BioGRID/HPRD) [PMID 15618548]; CYBA (IntAct/BioGRID/HPRD) [PMID 7938008, 11893732, 12056906, 16326715, 17803994, 36163178]; CYBB (BioGRID/HPRD) [PMID 11893732, 36681688]; DLST (IntAct/BioGRID) [PMID 30833792].
NCF1 interacts with EEF1B2 (IntAct/BioGRID) [PMID 30833792]; EEF2 (IntAct/BioGRID) [PMID 30833792]; FASLG (IntAct/BioGRID/HPRD) [PMID 11741599, 19807924]; FASN (IntAct/BioGRID) [PMID 30833792]; FGFR3 (IntAct) [PMID 32814053]; GAA (BioGRID/HPRD) [PMID 16052631]; GMNN (BioGRID/HPRD) [PMID 16052631]; GNAI1 (BioGRID) [PMID 16782902]; GNAI2 (IntAct) [PMID 16782902]; GP1BB (BioGRID) [PMID 20946164]; GP6 (BioGRID) [PMID 20946164]; GRB2 (IntAct/BioGRID) [PMID 30833792]; GSN (IntAct) [PMID 32814053]; H2AC20 (BioGRID) [PMID 33961781]; HAT1 (IntAct/BioGRID) [PMID 30833792]; HNF4A (BIND) [PMID 14988562]; HSD17B10 (IntAct/BioGRID) [PMID 30833792]; HSP90AB1 (IntAct) [PMID 25910212]; HSPA8 (IntAct) [PMID 25910212]; HSPH1 (IntAct/BioGRID) [PMID 30833792]; HTT (IntAct) [PMID 32814053]; IL4R (BioGRID/HPRD) [PMID 10369419]; KEAP1 (BioGRID) [PMID 36163178]; KHDRBS1 (BioGRID/HPRD) [PMID 8766817, 22745667]; LGALS3BP (IntAct/BioGRID) [PMID 30833792].
NCF1 interacts with MAPK14 (BIND/HPRD) [PMID 15629715]; MAPK9 (BioGRID) [PMID 15629715]; MARS1 (IntAct/BioGRID) [PMID 30833792]; MGAM (BioGRID/HPRD) [PMID 16052631]; MSN (BioGRID/HPRD) [PMID 10436021, 11716484]; MYBPC1 (BioGRID) [PMID 16052631]; MYBPC3 (BioGRID/HPRD) [PMID 16052631]; NCF1C (BioGRID) [PMID 33961781]; NCF2 (IntAct/DIP/BioGRID/HPRD) [PMID 7938008, 8550629, 8676437, 10486263, 11733522, 11796733 and 8 more]; NCF4 (BIND/IntAct/BioGRID/HPRD) [PMID 9083043, 11258927, 11796733, 11893732, 15657040]; NFE2L1 (BioGRID) [PMID 36163178]; NFE2L2 (BioGRID) [PMID 28939422]; NFKB1 (HPRD) [PMID 12618429]; NOM1 (IntAct/BioGRID) [PMID 30833792]; NOXA1 (BioGRID/HPRD) [PMID 16052631]; NSUN2 (IntAct/BioGRID) [PMID 30833792]; OGDH (IntAct/BioGRID) [PMID 30833792]; PAICS (IntAct/BioGRID) [PMID 30833792]; PAK1 (BIND/HPRD) [PMID 12855698, 15225553]; PASK (IntAct) [PMID 21418524]; PKD1 (BioGRID) [PMID 20856870]; PLA2G4A (BioGRID) [PMID 16844764, 18765662]; PPP2R2A (IntAct/BioGRID) [PMID 30833792]; PRDX1 (IntAct/BioGRID) [PMID 30833792]; PRDX4 (IntAct/BioGRID) [PMID 30833792].
NCF1 interacts with PRKCA (IntAct/BioGRID/HPRD) [PMID 11145703, 12056906, 17069809]; PRKCB (IntAct/BioGRID/HPRD) [PMID 11120743, 12056906, 17069809]; PRKCD (IntAct/BioGRID/HPRD) [PMID 11145703, 12056906, 17069809, 19801500]; PRKCZ (IntAct/BioGRID/HPRD) [PMID 11145703, 12056906, 27040869]; PRKDC (BioGRID) [PMID 9914162]; PRPF8 (IntAct/BioGRID) [PMID 30833792]; PSMD2 (IntAct/BioGRID) [PMID 30833792]; PTEN (BioGRID) [PMID 26561776]; PTK2B (IntAct/BioGRID) [PMID 16330715]; RAC1 (HPRD) [PMID 9255350]; RB1 (BioGRID) [PMID 36163178]; RBBP7 (IntAct/BioGRID) [PMID 30833792]; RCC2 (IntAct/BioGRID) [PMID 30833792]; RELA (IntAct/BioGRID) [PMID 12618429]; RHBDD1 (BioGRID) [PMID 33961781]; RIN3 (IntAct) [PMID 31413325]; RRM1 (IntAct/BioGRID) [PMID 30833792]; SF3A3 (IntAct/BioGRID) [PMID 30833792]; SH3GL1 (IntAct/BioGRID) [PMID 30833792]; SH3GL3 (BioGRID) [PMID 28514442]; SH3RF1 (BioGRID) [PMID 32296183]; SRSF2 (BioGRID/HPRD) [PMID 16052631]; SYN1 (BioGRID/HPRD) [PMID 10899172]; SYTL1 (BioGRID/HPRD) [PMID 11278853]; TAGLN (BioGRID) [PMID 22798525].
NCF1 interacts with TGFB1I1 (IntAct/BioGRID) [PMID 16330715, 20946164]; TK1 (BioGRID) [PMID 33961781]; TRAF4 (BIND/IntAct/BioGRID/HPRD) [PMID 12023963, 16052631, 16330715, 32296183]; TRIM9 (IntAct/BioGRID/HPRD) [PMID 16189514]; UQCRC2 (IntAct/BioGRID) [PMID 30833792]; USP14 (IntAct/BioGRID) [PMID 30833792]; VIM (BioGRID) [PMID 33961781]; WASF1 (HPRD) [PMID 12855698]; WBP11 (HPRD) [PMID 11375989]; YWHAQ (IntAct/BioGRID) [PMID 30833792].
NCF1 is affected by FAD(3-) (IntAct) [PMID 14681455, 16326715, 24598074, 27048830].
NCF1 is in a complex with CYBA (IntAct) [PMID 14681455, 16326715, 24598074, 27048830]; CYBB (IntAct) [PMID 14681455, 16326715, 24598074, 27048830]; NCF2 (IntAct) [PMID 14681455, 16326715, 24598074, 27048830]; NCF4 (IntAct) [PMID 14681455, 16326715, 24598074, 27048830]; RAC1 (IntAct) [PMID 14681455, 16326715, 24598074, 27048830]; RAC2 (IntAct) [PMID 14681455, 16326715, 24598074, 27048830]; RAC3 (IntAct) [PMID 14681455, 16326715, 24598074, 27048830].